Organism: Homo sapiens
Source: Harmonizome dataset Kinase Library Serine Threonine Kinome Atlas
Set type: kinase
Association: substrate-kinase associations from high-thorughput phosphoproteomics data
Measurement: protein phosphorylation by PSPA

Genes (100):
MAST1 TRA2B PDE3A PDE3B MYD88 SCAF1 CAD ARHGAP11A OSBPL5 RIPOR2 ZBTB44 TRA2A HEPH USP13 NUMA1 MYO9B ATP1A1 DENND4C RASSF1 CDK12 CDK13 UBE2O CDKN1A KIF23 PPP1R10
CASP9 PLEKHA6 DMXL1 CFTR PLPP7 PBRM1 LTF PRPF38B PELI1 RPS6 ZC3HAV1 DEPDC5 GPR161 ATR RPTOR IER2 TOR4A WDR81 TERF2IP BAHD1 TRPS1 MYO7B SRSF2 PCLO SLC8B1
RAPGEF6 PRKD1 PRKD2 PRKD3 RARA KNL1 GRK7 RARG CDR2L MPIG6B ATOSB RASGRP2 KCNN2 IL1A RAPGEF2 DDA1 FCHSD2 AGAP2 PPHLN1 CDCA2 INF2 PHF3 CHKB CHERP SRRM2
MORC3 PPP1R12C LAG3 SETD1A EI24 SLX9 RBM15B ZFC3H1 TWIST1 SHKBP1 MAP3K2 PPP1R12B PPP1R12A PYGL SP100 ZNF212 IRF2BP2 IRF2BPL RHBDF2 NCAPH CCNY CDC25B MSANTD4 PYGB SETD2

Gene list: PAK2
p21 protein (Cdc42/Rac)-activated kinase 2. The p21 activated kinases (PAK) are critical effectors that link Rho GTPases to cytoskeleton reorganization and nuclear signaling. The PAK proteins are a family of serine/threonine kinases that serve as targets for the small GTP binding proteins, CDC42 and RAC1, and have been implicated in a wide range of biological activities. The protein encoded by this gene is activated by proteolytic cleavage during caspase-mediated apoptosis, and may play a role in regulating the apoptotic events in the dying cell. [provided by RefSeq, Jul 2008] (NCBI Entrez Gene Database, 5062)
